Organism: Homo sapiens
Source: Enrichr library PFOCR Pathways 2023
Set type: genes read from a pathway figure of a published paper
Resource: https://pfocr.wikipathways.org/

Genes (10):
AKT1S1 AMBRA1 ARF1 DEPTOR MTOR PDK1 PTEN RHEB RICTOR STAT3

Gene list: PMC5314913 F1
Study: PMC5314913
